Organism: Mus musculus
Source: Alliance of Genome Resources curated wild-type expression
Aspect: anatomical structure

Genes expressed here (4):
- Chrng (cholinergic receptor, nicotinic, gamma polypeptide): (TS23, RNA in situ) PMID:21267068
- Flnc (filamin C, gamma): (TS22, RNA in situ) PMID:10679933
- Pygm (muscle glycogen phosphorylase): (TS23, RNA in situ) PMID:21267068
- Tmem14c (transmembrane protein 14C): (TS23, RNA in situ) PMID:21267068

Structure: supraspinatus
Identifier: EMAPA:18182
Parent terms: is a pectoral girdle and thoracic body wall muscle; is a shoulder muscle
